Organism: Xenopus tropicalis
Source: Alliance of Genome Resources disease annotations
Evidence codes: IEA electronic annotation

Associated genes (36):
- acta2 (actin alpha 2, smooth muscle): marker via orthology, IEA based on Actg2 (Rno)
- aldh2 (aldehyde dehydrogenase 2 family member): implicated via orthology, IEA based on ALDH2 (Hsa)
- apcs.2 (amyloid P component, serum, gene 2): marker via orthology, IEA based on CRP (Hsa)
- apcs.3 (amyloid P component, serum gene 1): marker via orthology, IEA based on CRP (Hsa)
- c3 (complement C3): marker via orthology, IEA based on C3 (Hsa)
- cnp (2',3'-cyclic nucleotide 3' phosphodiesterase): marker via orthology, IEA based on CNP (Hsa)
- crp.1 (C-reactive protein, pentraxin-related, gene 1): marker via orthology, IEA based on CRP (Hsa)
- crp.2 (C-reactive protein, pentraxin-related, gene 2): marker via orthology, IEA based on CRP (Hsa)
- ddr1 (discoidin domain receptor tyrosine kinase 1): marker via orthology, IEA based on DDR1 (Hsa)
- ddr2 (discoidin domain receptor tyrosine kinase 2): implicated via orthology, IEA based on Ddr2 (Rno) | marker via orthology, IEA based on Ddr2 (Rno)
- fabp2 (fatty acid binding protein 2): implicated via orthology, IEA based on FABP2 (Hsa)
- gabrg2 (gamma-aminobutyric acid (GABA) A receptor, gamma 2): implicated via orthology, IEA based on GABRG2 (Hsa)
- il18bp (interleukin 18 binding protein): marker via orthology, IEA based on IL18BP (Hsa)
- il6 (interleukin 6): marker via orthology, IEA based on IL6 (Hsa), Il6 (Rno)
- jak2 (Janus kinase 2 (a protein tyrosine kinase)): marker via orthology, IEA based on JAK2 (Hsa)
- lep (leptin): implicated via orthology, IEA based on LEP (Hsa), Lep (Rno)
- LOC100485927 (toll-like receptor 2 type-2): marker via orthology, IEA based on TLR2 (Hsa)
- LOC100491968 (complement C3): marker via orthology, IEA based on C3 (Hsa)
- LOC100492134 (complement C3): marker via orthology, IEA based on C3 (Hsa)
- LOC100492966 (A.superbus venom factor 1): marker via orthology, IEA based on C3 (Hsa)
- LOC100497762 (complement C3): marker via orthology, IEA based on C3 (Hsa)
- LOC100497914 (complement C3): marker via orthology, IEA based on C3 (Hsa)
- LOC101734099 (complement C3): marker via orthology, IEA based on C3 (Hsa)
- LOC108646250 (complement C3): marker via orthology, IEA based on C3 (Hsa)
- mmp13l (matrix metallopeptidase 13 (collagenase 3) like): marker via orthology, IEA based on Mmp13 (Rno)
- mthfr (methylenetetrahydrofolate reductase (NAD(P)H)): implicated via orthology, IEA based on MTHFR (Hsa)
- nr1d1 (nuclear receptor subfamily 1 group D member 1): marker via orthology, IEA based on NR1D1 (Hsa)
- serpine1 (serpin peptidase inhibitor, clade E (nexin, plasminogen activator inhibitor type 1), member 1): implicated via orthology, IEA based on SERPINE1 (Hsa)
- serpinf1 (serpin peptidase inhibitor, clade F (alpha-2 antiplasmin, pigment epithelium derived factor), member 1): marker via orthology, IEA based on SERPINF1 (Hsa)
- smad3 (SMAD family member 3): marker via orthology, IEA based on Smad3 (Rno)
- sod2 (superoxide dismutase 2): implicated via orthology, IEA based on SOD2 (Hsa)
- tg (thyroglobulin): implicated via orthology, IEA based on TG (Hsa)
- tgfb1 (transforming growth factor beta 1): marker via orthology, IEA based on Tgfb1 (Rno)
- tlr2 (toll like receptor 2): marker via orthology, IEA based on TLR2 (Hsa)
- tlr9 (toll like receptor 9): marker via orthology, IEA based on TLR9 (Hsa)
- vwf (von Willebrand factor): marker via orthology, IEA based on VWF (Hsa)

Disease: alcoholic liver cirrhosis
FIBROSIS of the hepatic parenchyma due to chronic excess ALCOHOL DRINKING.
Identifier: DOID:14018
Synonyms: Alcoholic Cirrhosis; alcoholic cirrhosis of liver; alcoholic hepatic cirrhosis; Laennec's cirrhosis; Laennec's cirrhosis, alcoholic; portal cirrhosis
Parent terms: is a alcohol-associated liver disease; is a liver cirrhosis
